Organism: Schizosaccharomyces pombe
Source: PomBase single-locus phenotype annotations

Genes whose perturbation gives this phenotype (5):
- cdc2 (cyclin-dependent protein kinase Cdk1/Cdc2): cdc2-DL50 (partial_nucleotide_deletion, Overexpression, microscopy) PMID:7774573; cdc2-3w (amino_acid_mutation, Not assayed or wild type, microscopy) PMID:37787465; cdc2-Y15F (amino_acid_mutation, Not assayed or wild type, microscopy) PMID:9042863
- cdc25 (protein tyrosine phosphatase Cdc25): cdc25+ (wild_type, Overexpression, microscopy) PMID:9042863
- efm2 (methyltransferase Rrg1): efm2delta (deletion, cell growth assay) PMID:12442907
- map2 (P-factor pheromone Map2): map2+ (wild_type, Overexpression, Flow cytometry data) PMID:9034336
- wis1 (mitogen-activated protein kinase kinase Wis1): wis1delta (deletion, microscopy) PMID:37787465

Further genes annotated to more specific terms (2):
- orc1 (origin recognition complex subunit Orc1)
- mcm4 (MCM DNA helicase complex subunit Mcm4)

Phenotype: premature mitosis
A cellular process phenotype in which cells enter mitosis earlier, relative to cell size or DNA integrity checkpoint status, than normal.
Identifier: FYPO:0001046
Synonyms: advanced mitosis; early mitosis; premature mitosis during vegetative growth
Parent terms: is a mistimed mitosis
Child terms with annotated genes: mitosis with unreplicated DNA (2)
